Organism: Homo sapiens
Source: Enrichr library Transcription Factor PPIs
Set type: proteins that physically interact with the named protein or belong to its complex

Genes (12):
ARNT CUL1 ELAVL1 FBXW7 GATA1 HAND2 LAPTM5 MYOD1 NOTCH1 PRKD2 SKIL SMAD3

Gene set: HEY1
